Organism: Rattus norvegicus
Source: Rat Genome Database disease ontology annotations
Evidence codes: ISO sequence orthology

Genes annotated directly (1):
- Cacna1e (calcium voltage-gated channel subunit alpha1 E): ISO from OMIM; ISO from ClinVar PMID:16199547

Disease: developmental and epileptic encephalopathy 69
A developmental and epileptic encephalopathy characterized by early-onset refractory seizures, hypotonia, and profoundly impaired development that has material basis in heterozygous mutation in the CACNA1E gene on chromosome 1q25.3.
Identifier: DOID:0112205
Synonyms: CACNA1E-RELATED CONDITION; DEE69; early infantile epileptic encephalopathy 69; EIEE69
Parent terms: is a early infantile epileptic encephalopathy; is a autosomal dominant disease; is a developmental and epileptic encephalopathy
